dorsal tuberomammillary nucleus, intermediate part (histaminergic)
Mus musculus, Enrichr library Allen Brain Atlas

Set type: genes expressed above or below the brain average in a brain structure
Resource: http://www.brain-map.org/

Up-regulated or higher (301):
Cnr2, Rps8, Bex4, Senp1, Lbx1, Atp13a5, Gal, Brd3, Ints8, Plagl1, Vwa3a, Fzd5, Arhgap6, Arl10, Tmem106c, Adam28, Nlrc4, Ascl1, Tm2d3, Rnf115, Bub3, Slc26a5, Foxb1, Atad5, Myd88,
Itih3, Slc6a11, Mesd, 1700024G13Rik, Carmil3, Tra2b, Spag16, Rimklb, Cdhr2, Rps11, Hdc, Tmed4, Ece2, Rbm14, Kmt5c, Pdia6, Myom3, DEFB116, Magel2, Podxl2, Kremen2, Fzd8, Cul4b, Cep295nl, Rps25,
Sema4g, RSPH3, Or52d1, Lrrc63, Hspa13, Ly96, Marveld3, Aspm, Asb4, Rpn2, Cd163, Ggps1, Pou5f2, Ogfod1, Caskin1, Frat1, Ccdc27, Ggnbp2, Angpt1, Wdr6, Sgsm1, Rab5c, Calcrl, Grtp1, Cnga4,
Gpr83, Brca1, Paip2b, Psmb4, Tnfaip3, Rfx7, Pitx2, KIF4A, Dlk1, Gjb3, Golga5, Pcsk1, Snapc1, Tro, Gpr45, Nnat, Gpr171, Grm2, Erp29, Gtf3c2, Nxph4, Alkbh4, Eef1g, Ydjc, Vat1l,
Akr7a5, Mrgpre, Nol3, Anapc4, Bcap31, Fgfr3, Gpx3, Usp22, Slc26a1, C1ORF74, Rcn2, Pmch, Adamts12, Srfbp1, Galr1, Huwe1, N4bp2, Nova1, Gsx1, Apex2, C17ORF80, Fam161a, Rcn1, Pgrmc2, Cd8b1,
Lrit2, Ache, Lfng, Nkain2, Pcsk1n, Dync2h1, Ddx39a, Syce1, Timp1, Lamp3, Amigo3, Zfp57, Sdc2, Cdhr4, Zmym3, Dpysl5, Atoh1, Otp, Zfp639, Aida, Tubgcp3, Cfap100, Nme2, Pitpnm1, Dph2,
Tgds, Ubr4, Samsn1, Galnt13, Erp44, Peg3, Cartpt, Fhl1, Dctn4, Rnf41, Stk33, Adamts1, Baiap3, Ankmy2, Zbtb20, Plekhb2, Kazn, Fah, Gzmk, Hdac11, Arhgap36, Foxj1, Lhx9, Pyy, Gpc3,
Il17f, Rbl1, Ormdl3, Celsr3, Fcgr2b, Hap1, Rest, Ttll8, Abat, Hcrt, C5ORF42, Ppp1r14c, Adamts2, Trim56, Sdhaf3, Macroh2a1, Fbxo10, Ebf3, Dcaf7, Cbln4, Zp3, Kcnq1, Pam, Cgref1, Stard4,
Trappc5, Ccdc82, Zfp598, Donson, Cd83, Slc37a1, CYP2J2, Clip2, Agxt2, Cbln2, Tm4sf20, Adra2a, Pgrmc1, Rit2, Kctd10, Scg2, Iqcb1, Pik3r4, Krtcap2, Pter, Pcbp4, Ate1, Csn2, Ccdc78, Klhl3,
Tent5a, Ghrhr, Wdr55, Abhd8, Nktr, Il4, Vim, Pdxk, Nipal3, Bpnt2, Prex1, Gnai2, Ccdc61, Pkp3, Tecta, Sema5a, C2, Sox11, Sox2, Or5ar1, Zcchc12, Rps12, Cd99l2, Hfm1, Dnaaf5,
Strc, Ppm1n, Fam76b, Rhbdd2, Nenf, Grm6, Slc12a4, Gpld1, Smarca5, Bsx, Clec1b, Odad4, Adcyap1, Usp29, Frmpd2, Acadvl, Hyou1, Get1, Vapb, Zdbf2, Ctxn2, Slc18a2, Tmem145, Gabrq, Atp8a1,
Tmem176b, Slitrk6, F2rl2, Plxnc1, Susd5, Iqck, Ccdc180, Ddx39b, Gpc4, Peg10, Calcr, Clec4g, Cdc14a, Mycbpap, Prmt2, Gpr17, Rac2, Asl, Maob, Lrrc36, Fxyd6, Prpsap2, Ngb, Ywhaq, Cacna2d1,
Teddm1a

Down-regulated or lower (300):
Abo, Acsm5, Adad1, Adgrg7, Agbl1, Aifm1, Alg1, Alox12b, Aloxe3, Amtn, Angpt4, Ankmy1, Ankrd12, Ankrd53, Antxrl, Apob, Arb2a, Arhgap22, Arhgap9, Arl9, Awat1, B4galnt3, Bcl2l15, Blzf1, C10ORF107,
C11ORF88, C17ORF64, C17ORF97, C18ORF8, C1ORF64, C1qtnf5, C1rl, C2ORF54, C2ORF76, C6ORF201, C8g, Caln1, Cby2, Ccdc102a, Ccdc110, Ccdc157, Ccdc93, Cd3d, Cd53, Cd7, Cd70, Cdk5, Cdk6, Cdv3, Cela2a,
Cfap70, Chdh, Chit1, Chrac1, Clec16a, Clip1, Coq3, Cpap, Crygd, CXORF21, Cyp27b1, Cyp2u1, CYP4A11, Dcp2, Dcun1d3, Def6, Dhdh, Dmrt2, Dph1, Dpp7, Duoxa2, Edem2, Eif1ax, Elp4, Emilin3,
Esf1, Etv1, Evpl, Exoc2, Fabp1, Fam47c, Fam78a, Fancm, Fbxl18, Fbxl20, Fcer1a, Fsip1, Fzd1, Gbgt1, Gdnf, Gfra4, Gorab, Gpbar1, Gpr160, Gpr63, Gprc6a, Gramd2a, Grxcr1, Gstk1, Harbi1,
Haus3, Hebp2, HIST2H2BF, HIST2H3A, Hsd17b1, Ido2, Ifi204, Ifnb1, Ift70b, Igf2bp2, Il18rap, Il23a, Il24, Iqcg, Itga6, Itgal, Itk, Kcnk6, KIAA1919, KIAA2018, Klb, Klhl28, Klhl38, Klhl6, Klk8,
Krt24, Krt32, Krt39, Krt5, Krtap15-1, Las1l, Lclat1, Lcn10, Lipf, Lmx1a, LOC100129520, LOC101929327, LOC728637, LOC728763, Lpin3, Lrig2, Lrp4, Lrrc39, Lrrc56, Lrrc8e, Lrriq3, Mab21l3, Mad2l1, Mad2l2, Mettl13,
Mettl4, Mfsd8, Mgst1, Mia2, Mllt10, Mob3c, Mrgprx1, Mrpl24, Mrpl46, Ms4a1, Myf5, Mzt1, Ncf1, Nhp2, Nkain3, Nmur1, Nol8, Nploc4, Nr6a1, Nt5e, Nup210l, Oas2, Ogg1, Olfm4, Or6k2,
Otc, P3h2, Pabpc1l, Paqr3, Parp4, Pde6c, Pebp4, Pgap6, Pgpep1, Pkd1l3, Pkn3, Plce1, Pld1, Plekho1, Plpp6, Pofut1, Polr2g, Polr3g, Polrmt, Prkd1, Prkd2, Prss35, Qrfpr, Rab32, Rab33b,
Rab4b, Rab8a, Rad1, Rasef, Rbm28, Rbpjl, Dsc1, Reg3a, Ribc1, Riiad1, Rin3, Ripk1, Rnf19a, Rpgrip1l, Rras, Rrp1b, Rsl24d1, Rxfp4, Saxo4, Cd36, Scmh1, Sec14l4, Septin12, Septin6, Sgcg,
Sgo1, Shbg, Slc25a31, Slc25a45, Slc28a1, Slc36a3, Slc37a4, Slc38a9, Slc41a2, Slc45a2, Rft1, Slc66a2, Slc7a13, Slco5a1, Smc4, Snip1, Sntb2, Soat1, Spry3, Spty2d1, Stab2, Stk10, Styk1, Sun3, Sycn,
Syde1, Syngr4, Taf5l, TAS2R4, Tbr1, Tbx20, Tbx6, Tbxa2r, Tent4b, Tfeb, Thap7, Thoc2, Tln2, Tmc5, Tmed7, Tmem106a, Tmem135, Tmem213, Tmem220, Tmem231, Tmem60, Tprg1, Trdmt1, Triap1, Trpa1,
TSSK1B, Ttc36, Ttll4, Tuft1, Txlng, Txndc8, Tyk2, Uba1, Unc13d, Upp1, Usp44, Uspl1, Vamp5, Vnn1, Vps13c, Vsig1, Wdr62, Wdr76, Zbtb43, Zdhhc11, Zfand1, Zfp37, ZNF174, Zranb3, Zscan30
